establishment of protein-containing complex localization to telomere
Macaca mulatta, Gene Ontology annotations

The directed movement of a protein-containing macromolecular complex to a specific location in the telomeric region of a chromosome.

Identifier: GO:0097695
Synonyms: establishment of macromolecular complex localisation to telomere
Parent terms: is a establishment of localization; part of macromolecule localization
Aspect: biological process
Evidence codes: IEA electronic annotation

Genes annotated directly (1):
- ATM (ATM serine/threonine kinase): involved in, IEA
